Organism: Homo sapiens
Source: Rat Genome Database disease ontology annotations
Evidence codes: IAGP association of genotype and phenotype

Genes annotated directly (3):
- NBAS (NBAS subunit of NRZ tethering complex): IAGP from ClinVar PMID:16199547; IAGP from ClinVar PMID:24033266; IAGP from ClinVar PMID:25741868
- TRMU (tRNA mitochondrial 2-thiouridylase): IAGP from ClinVar; IAGP from OMIM; IAGP from ClinVar PMID:16199547; 4 more
- LARS1 (leucyl-tRNA synthetase 1): IAGP from ClinVar PMID:25051973

Disease: transient infantile liver failure
A liver disease that is characterized by elevated liver enzymes, jaundice, vomiting, coagulopathy, and hyperbilirubinemia, and the presence of increased serum lactate and that has material basis in homozygous or compound heterozygous mutation in the TRMU gene, which is involved in mitochondrial protein translation, on chromosome 22q13.
Identifier: DOID:0080778
Synonyms: ACUTE INFANTILE LIVER FAILURE DUE TO SYNTHESIS DEFECT OF MTDNA-ENCODED PROTEINS; LFIT
Parent terms: is a autosomal recessive disease; is a Acute Liver Failure
